Set: ERG-20517297-VCAP-HUMAN
Species: Homo sapiens
Database: Harmonizome dataset ChEA Transcription Factor Binding Site Profiles
Study: PMID:20517297
Set type: transcription factor binding site profile
Association: gene-transcription factor binding site profile associations from low-throughput or high-throughput transcription factor functional studies
Measurement: association by data aggregation

Genes (1039):
ABHD13, ABHD2, ABI3, ACO1, ACO2, ACSL1, ACTR8, ADA, ADAM22, ADAMTS12, ADD3, ADGRD1, ADGRE3, AFAP1L1, AFG2A, AFM, AGBL1, AGBL4, AGPAT3, AK3, AKAP8, ALDOC, ALG1L2, ANGPT1, ANGPTL1,
ANKRD17, ANKRD20A11P, ANKRD20A3P, ANKRD34C, ANKRD42, ANTXR1, AP2A2, APP, AQP2, AQP9, ARF2P, ARF4, ARF5, ARG2, ARHGAP25, ARHGDIB, ARHGEF37, ARHGEF7, ARL2, ARMC2, ARSK, ASNSD1, ASXL3, ASZ1, ATAD5,
ATG101, ATG16L2, ATP5PB, ATP5PF, ATP5PO, ATP6V1H, ATP7A, ATRAID, B3GALT1, B3GALT5, B3GALT5-AS1, B9D1, BAALC, BAALC-AS2, BACE2, BANF1, BASP1-AS1, BAX, BBX, BCL2L14, BCLAF3, BLMH, BLTP3A, BMP10, BMP2K,
BNIPL, BTBD2, BTD, BTNL3, BTNL8, C11orf68, C11orf86, C15orf32, C15orf40, C2CD2, C3orf49, C4orf50, C5orf47, C8B, CACNA1C, CACNA1S, CALHM4, CALHM6, CALML5, CALR3, CALU, CAMKMT, CAPN1, CARD16, CARNS1,
CATSPER1, CAV1, CAV2, CAV3, CBY1, CC2D2A, CCDC33, CCDC51, CCDC54, CCDC93, CCL7, CCNDBP1, CCT6A3P, CD164, CD248, CDC26, CDC42EP2, CDC42EP4, CDCA5, CDK13, CDK5RAP2, CDKAL1, CDKL2, CDKN2A-AS1, CDS1,
CDV3, CELA1, CEP164, CEP192, CEP290, CFAP410, CFAP69, CHDH, CHERP, CHGB, CHRNA2, CHST10, CHST13, CIMIP6, CLDN8, CLEC1A, CLIC6, CLIP2, CLPB, CLUH, CLXN, CMTM7, CNIH3, CNOT2, CNRIP1,
CNTLN, COG2, COL22A1, COL23A1, COL4A1, COPRS, COPZ1, COX8A, CPD, CPEB4, CRB2, CREB5, CREM, CRYBA1, CRYZL1, CSN3, CST6, CTBP1, CTCFL, CTNNB1, CTNND2, CTR9, CTSF, CTSL3P, CTSW,
CTU1, CTXN2, CXCL10, CXCL2, CXCL3, CXCL6, CYB561A3, CYP1A2, CYP24A1, CYP4F29P, CYP4V2, CYP7B1, DBP, DBX2, DCAF4, DCAKD, DCD, DCTN3, DDX39A, DDX54, DEFB114, DEFB127, DEFB132, DHRS1, DHRS13,
DISC2, DLG2, DLGAP5, DLX1, DNAH12, DNAJC7, DNAJC8, DNALI1, DNASE2B, DPEP3, DPH1, DPPA4, DRD2, DSC2, DSCC1, DSPP, DUSP1, DYM, DYRK1A, E2F3, ECE2, ECT2L, EDEM2, EDEM3, EFCAB8,
EFEMP2, EFL1, EFNA1, EFR3A, EGLN1, EGOT, EHD1, EID1, EIF3L, EIF4ENIF1, ELL2, ELMOD2, ENGASE, ENPP2, ENPP7, ENTPD3, ENY2, EPS15L1, ERAL1, ERCC8, ERLIN2, ERMP1, ERP29, ESRP1, ETHE1,
ETV5, EVI2A, EXOSC1, EXOSC9, F11, FABP4, FABP5, FABP9, FAM110A, FAM133B, FAM149A, FAM149B1, FAM181A, FAM181B, FAM219B, FAM47E, FAM78A, FBP1, FBXW11, FCAR, FERMT3, FES, FEZF2, FFAR3, FOSL1,
FRAT1, FREM3, FRRS1L, FRZB, FYB1, G0S2, GAL3ST3, GAPDH, GAS5, GAST, GBE1, GDF11, GFPT1, GFRA3, GGACT, GIMAP1, GLB1, GLCCI1, GLI3, GLIS3, GLT1D1, GMPPA, GNB3, GNG10, GNL2,
GNPDA2, GOLGA4, GOSR1, GPATCH11, GPHN, GPLD1, GPR137, GPR143, GPR152, GPRC5D, GRHL2, GRK2, GSC2, GSDMC, GSTO2, GTPBP2, GUCY1A2, GUCY2D, GUK1, H2BC8, H3C8, H4C11, HACD4, HAO1, HAPLN3,
HAR1B, HCAR3, HDHD5-AS1, HEBP1, HEMK1, HEMK2, HERC1, HESX1, HFE, HHLA1, HIP1R, HMGN1, HMGN2, HMX2, HNF4A, HNRNPU, HNRNPUL2, HOOK1, HOXA4, HOXD12, HPYR1, HRK, HSD17B13, HSPA13, HSPA9,
HYAL4, HYAL6P, HYCC1, IARS1, ICMT, IDI1, IFT25, IFT46, IGF1R, IGFBP1, IGFL1, IL10RB, INIP, INO80, INPP1, INSIG1, INSYN2B, IPMK, IQGAP2, IRF5, IRS2, ITGB8, ITPRIPL1, ITSN1, KAT7,
KAZALD1, KAZN, KCND2, KCNJ3, KCNJ5, KCNK7, KCNQ3, KCNS2, KCTD16, KCTD2, KCTD6, KDM2A, KIF19, KIF24, KIF2A, KLF16, KLF17, KLHL34, KLHL5, KLHL8, KLHL9, KLK2, KLK7, KMT5A, KPNA7,
KPRP, KRT1, KRT13, KRT18, KRT2, KRT32, KRT35, KRT5, KRT6C, KRTAP10-1, KRTAP10-3, KRTAP13-1, KRTAP20-4, KRTAP21-2, KRTAP21-3, KRTAP23-1, KRTAP25-1, KRTAP26-1, KRTAP5-5, L3MBTL1, LAMA5, LAMC2, LAMTOR5, LARGE2, LARS2,
LBH, LCA5, LCE1B, LCE3C, LCK, LDHAL6B, LELP1, LENEP, LENG8, LEPROTL1, LETMD1, LGTN, LHFPL6, LIN28A, LINC00112, LINC00159, LINC00310, LINC00323, LINC01547, LINC01555, LINGO1, LMX1B, LNPEP, LOC100130987, LOC284632,
LOC401463, LOC642852, LOC93432, LONRF2, LPIN1, LPIN2, LRGUK, LRP12, LRRC49, LRRFIP2, LRRN4, LTAP1, LTBP3, LYPLA1, MACROD1, MAD2L1BP, MAFA, MAGOHB, MALSU1, MAN1A2, MAP3K11, MAP4, MAPK8IP1, MARK2, MAT2B,
MATN3, MBNL1, MDFIC, MDM2, MED17, MED24, MEIS1, METTL22, METTL25, METTL27, MFAP4, MGAT1, MIB1, MINDY1, MIR100, MIR101-2, MIR103A2, MIR1205, MIR1206, MIR1237, MIR1289-2, MIR133A1, MIR144, MIR16-2, MIR193A,
MIR214, MIR340, MIR365B, MIR548I4, MIR548Q, MIR563, MIR589, MIR591, MIR603, MIR613, MIR623, MIR675, MIR708, MIR802, MIR874, MIRLET7A2, MIRLET7D, MIS18A, MMAB, MMP7, MOB1B, MOS, MOXD2P, MPPED2, MRAP,
MRE11, MRGPRD, MROH1, MRPL1, MRPL11, MRPL33, MRPL38, MRPL49, MRPS11, MS4A1, MSTN, MTFR1, MTFR2, MTHFD2, MTHFD2L, MUSK, MVK, MYBPC1, MYD88, MYEF2, MYH3, MYL12A, MYO1A, MYO3B, MYO9A,
NAA15, NACAD, NALCN, NAPEPLD, NBPF15, NCOA2, NDRG1, NDUFA12, NDUFA5, NDUFA8, NDUFB1, NDUFB8, NDUFS8, NDUFV3, NEDD1, NEDD9, NELFCD, NETO1, NFIB, NGLY1, NIPSNAP2, NKIRAS1, NKX2-2, NKX6-1, NLRP11,
NMNAT3, NOL6, NOX5, NPTX1, NR1H4, NR2E3, NRF1, NRXN2, NSD1, NUAK2, NUCB1, NUP155, NXPH1, OAZ3, OGDH, OLA1, OMG, OPCML, OPN1LW, OR10AD1, OR10G2, OR10G3, OR10K1, OR1F1, OR1K1,
OR1L4, OR2V2, OR2Y1, OR4D9, OR4L1, OR4Q3, OR51S1, OR52I1, OR5E1P, OR6C3, OR6C65, OR6C70, OR8D1, OR8K1, OR9A2, OSBPL3, OSBPL9, OSMR, OTOF, OTUD6B, OVOL1, OXR1, P2RY12, PAG1, PAIP1,
PALM2AKAP2, PAPPA, PARP11, PARPBP, PART1, PC, PCDHB17P, PCP4, PDCD7, PDIA4, PDS5A, PEAK1, PEG3, PEX7, PGK2, PHB1, PHF12, PHLDA2, PHLDB1, PHPT1, PIAS3, PIGP, PIGT, PIGU, PIK3C2B,
PITPNM1, PITPNM3, PKHD1L1, PKNOX1, PLAAT2, PLAAT4, PLAG1, PLAT, PLCB3, PLCB4, PLEKHA2, PLEKHG4B, PMCH, PNKP, POLA2, POLDIP2, POLG2, PON3, POP1, POTEF, POU5F1B, PPARA, PPBP, PPIP5K1, PPM1A,
PPP1R2B, PPP1R3C, PPP2R5B, PPTC7, PRDM15, PRIMPOL, PRKG1, PRMT2IP, PRR27, PRR35, PRRX1, PRRX2, PRSS1, PSG8, PSKH1, PSKH2, PSMA2, PSMA4, PSMB5, PSMC6, PSMD6, PSMG1, PSMG4, PTBP3, PTGER4,
PTN, PTPN22, PTTG2, PTX4, PUF60, PVT1, RAB27A, RAB2A, RAB2B, RAB5A, RAB8B, RALGAPA2, RALY, RANBP2, RANBP3L, RASA2, RASD1, RASGRP2, RASSF6, RBM18, RBM25, RBM4, RBM4B, RC3H2, RCC1,
REEP5, RELA, RERE, RERG, RGP1, RGS14, RGS20, RGS22, RHCG, RHPN1-AS1, RIN2, RNASE11, RNASEH2A, RNF222, RNF5P1, RNLS, RNPEP, RNU11, ROCK1, RPL22, RPL30, RPP14, RPS17, RPS3, RSKR,
RTP1, RTRAF, RUFY1, RXFP2, S100A4, SAMD14, SAMSN1, SAXO1, SBK2, SCAF4, SCAI, SCAMP2, SCARA5, SCARNA15, SCARNA3, SCGB1A1, SCN1A, SCNN1B, SCRT2, SDCBP, SEC13, SEC22C, SEL1L3, SELENON, SEMA3B,
SEMA6A, SEMG2, SEPHS2, SERTAD2, SESN3, SF1, SH3GL1P1, SHISA7, SHOC1, SHPRH, SHROOM3, SIGLEC10, SIGLEC14, SIGLEC6, SIPA1, SIRPB1, SKIC3, SKOR1, SLBP, SLC12A8, SLC13A2, SLC17A4, SLC22A10, SLC22A11, SLC22A17,
SLC22A20P, SLC22A25, SLC24A1, SLC25A17, SLC25A20, SLC25A30, SLC26A7, SLC28A1, SLC2A3, SLC30A8, SLC35B4, SLC35C1, SLC38A1, SLC38A2, SLC38A3, SLC46A1, SLC4A2, SLC51B, SLC5A7, SLC6A16, SLC75A1, SLC7A1, SLFN12, SLFN12L, SMCO1,
SMCO2, SMCP, SMCR5, SMIM20, SMTNL1, SNAPC3, SNAPC5, SNCA, SNORA38B, SNORA71D, SNORA80A, SNORD116-24, SNORD116-26, SNORD116-9, SNORD80, SNTA1, SNX15, SNX21, SNX22, SNX32, SOCS3, SOD1, SOWAHB, SPACA3, SPAG1,
SPARC, SPATA6, SPATA9, SPATS2L, SPDYC, SPESP1, SPIN4, SPINK1, SPNS3, SPPL2A, SPRING1, SPRR1A, SPRR2A, SPRR2D, SPRR2E, SPRR2F, SPRR2G, SPRR3, SPRR4, SPTA1, SPTBN2, SPTLC3, SSR4P1, ST3GAL1, ST7,
STARD3NL, STATH, STAU2, STBD1, STIP1, STX16, SUPT4H1, SUZ12, SVBP, SYCE2, SYNGR2, SYT12, TACC1, TACO1, TADA3, TAL2, TAOK3, TARS1, TAS2R5, TBC1D13, TBC1D3B, TBK1, TBKBP1, TBX3, TCP10L,
TDO2, TECTA, TENT4A, TESMIN, TESPA1, TEX14, THBS2, TIAM1, TIMCC, TIMM10, TIMM10B, TIPARP, TIPIN, TKT, TLCD1, TLCD5, TLE3, TM6SF1, TMA7, TMEM132E, TMEM132E-DT, TMEM17, TMEM176B, TMEM200B, TMEM273,
TMEM38B, TMEM70, TMEM8B, TMEM97, TMF1, TMPRSS11A, TMPRSS13, TMPRSS5, TMTC3, TNFSF13B, TOR1A, TP53BP2, TPCN2, TPRKB, TPTE2, TRAF3, TRIM53AP, TRIM62, TRIM75, TRIM8, TRNT1, TRPC4, TRPS1, TRRAP, TSGA10IP,
TSPAN16, TSPEAR-AS2, TTC21A, TTC23, TTC36, TUBA1C, TXK, TXN, TXNDC8, TXNL1, TYW2, UAP1, UBE2G2, UBE2L6, UBE2Q1, UBE2Q2, UBOX5, UBR5, UCK2, UCP1, UEVLD, UGT1A10, UGT1A3, UGT2A2, ULK4,
UQCRC1, URGCP, USP13, USP19, VASH1, VAV2, VCF1, VCP, VEGFB, VMAC, VOPP1, VPS13B, VWA2, WDR4, WLS, WNT3A, XKR3, XPC, XRCC1, YARS1, ZBTB44, ZBTB6, ZBTB7B, ZC3H10, ZC3HAV1L,
ZDHHC24, ZFAND6, ZFAT, ZFAT-AS1, ZFPL1, ZFTA, ZKSCAN4, ZMAT3, ZMYND12, ZNF204P, ZNF224, ZNF225, ZNF234, ZNF304, ZNF341, ZNF37BP, ZNF462, ZNF468, ZNF502, ZNF565, ZNF566, ZNF579, ZNF592, ZNF599, ZNF616,
ZNF654, ZNF665, ZNF688, ZNF706, ZNF71, ZNF718, ZNF740, ZNF746, ZNF766, ZNF781, ZSCAN16, ZSCAN18, ZSCAN2, ZSCAN23
